# interphase

Organism: Homo sapiens
Source: Harmonizome dataset Phosphosite Textmining Biological Term Annotations
Set type: biological term
Association: protein-biological term associations by occurrence of biological term in abstracts of publications describing phosphosite on protein
Measurement: association by text-mining

The cell cycle phase following cytokinesis which begins with G1 phase, proceeds through S phase and G2 phase and ends when prophase of meiosis or mitosis begins. During interphase the cell readies itself for meiosis or mitosis and the replication of its DNA occurs. (Gene Ontology, GO_0051325)

Genes (126):
- TRIM28 (tripartite motif containing 28)
- NEK2 (NIMA related kinase 2)
- ZC3HC1 (zinc finger C3HC-type containing 1)
- RB1 (RB transcriptional corepressor 1)
- VIM (vimentin)
- NSUN2 (NOP2/Sun RNA methyltransferase 2)
- USO1 (USO1 vesicle transport factor)
- CDKN1B (cyclin dependent kinase inhibitor 1B)
- CEP250 (centrosomal protein 250)
- PRKACA (protein kinase cAMP-activated catalytic subunit alpha)
- CEP55 (centrosomal protein 55)
- KIF20B (kinesin family member 20B)
- MAP4 (microtubule associated protein 4)
- RACGAP1 (Rac GTPase activating protein 1)
- CKAP4 (cytoskeleton associated protein 4)
- PCGF6 (polycomb group ring finger 6)
- PBK (PDZ binding kinase)
- PTPRA (protein tyrosine phosphatase receptor type A)
- LMNA (lamin A/C)
- KRT8 (keratin 8)
- CDC25B (cell division cycle 25B)
- CDC25A (cell division cycle 25A)
- XPO1 (exportin 1)
- NINL (ninein like)
- H1-2 (H1.2 linker histone, cluster member)
- BTK (Bruton tyrosine kinase)
- POLR2A (RNA polymerase II subunit A)
- TP53BP1 (tumor protein p53 binding protein 1)
- CASP2 (caspase 2)
- FADD (Fas associated via death domain)
- STAG2 (STAG2 cohesin complex component)
- NUCLEOLIN (nucleolin multifunctional protein)
- SMC1A (structural maintenance of chromosomes 1A)
- CDCA8 (cell division cycle associated 8)
- BRF1 (BRF1 general transcription factor IIIB subunit)
- PPP2R5D (protein phosphatase 2 regulatory subunit B'delta)
- CTNNB1 (catenin beta 1)
- STAT1 (signal transducer and activator of transcription 1)
- H2AX (H2A.X variant histone)
- MTOR (mechanistic target of rapamycin kinase)
- NONO (non-POU domain containing octamer binding)
- LMNB1 (lamin B1)
- STIM1 (stromal interaction molecule 1)
- H3C1 (H3 clustered histone 1)
- RPTOR (regulatory associated protein of MTOR complex 1)
- NCOA3 (nuclear receptor coactivator 3)
- NPM1 (nucleophosmin 1)
- CDC25C (cell division cycle 25C)
- TP73 (tumor protein p73)
- KRT18 (keratin 18)
- USP8 (ubiquitin specific peptidase 8)
- NUP210 (nucleoporin 210)
- MYL12B (myosin light chain 12B)
- CETN2 (centrin 2)
- SP1 (Sp1 transcription factor)
- EMD (emerin)
- PLK1 (polo like kinase 1)
- AKT1 (AKT serine/threonine kinase 1)
- KIF11 (kinesin family member 11)
- STMN1 (stathmin 1)
- NF2 (NF2, moesin-ezrin-radixin like (MERLIN) tumor suppressor)
- DNM1L (dynamin 1L)
- CDK2 (cyclin dependent kinase 2)
- RANGAP1 (Ran GTPase activating protein 1)
- EPB41 (erythrocyte membrane protein band 4.1)
- KHDRBS3 (KH RNA binding domain containing, signal transduction associated 3)
- DCP1A (decapping mRNA 1A)
- TSC1 (TSC complex subunit 1)
- LATS2 (large tumor suppressor kinase 2)
- PCNT (pericentrin)
- CNTROB (centrobin, centriole duplication and spindle assembly protein)
- DYNC1LI1 (dynein cytoplasmic 1 light intermediate chain 1)
- TTK (TTK protein kinase)
- PLEC (plectin)
- KRT6C (keratin 6C)
- RPA2 (replication protein A2)
- DVL2 (dishevelled segment polarity protein 2)
- RAB11FIP3 (RAB11 family interacting protein 3)
- BANF1 (barrier to autointegration nuclear assembly factor 1)
- ATM (ATM serine/threonine kinase)
- SGO1 (shugoshin 1)
- COIL (coilin)
- CHEK2 (checkpoint kinase 2)
- ITGB1 (integrin subunit beta 1)
- GFAP (glial fibrillary acidic protein)
- MAPT (microtubule associated protein tau)
- GORASP2 (golgi reassembly stacking protein 2)
- HDAC5 (histone deacetylase 5)
- NCAPD3 (non-SMC condensin II complex subunit D3)
- PINX1 (PIN2 (TERF1) interacting telomerase inhibitor 1)
- PLK4 (polo like kinase 4)
- PIN1 (peptidylprolyl cis/trans isomerase, NIMA-interacting 1)
- CLASP2 (cytoplasmic linker associated protein 2)
- PRKAA1 (protein kinase AMP-activated catalytic subunit alpha 1)
- GORASP1 (golgi reassembly stacking protein 1)
- CENPU (centromere protein U)
- NSFL1C (NSFL1 cofactor)
- KRT19 (keratin 19)
- TUBB (tubulin beta class I)
- MCM2 (minichromosome maintenance complex component 2)
- TOP2A (DNA topoisomerase II alpha)
- TP53 (tumor protein p53)
- CCNB1 (cyclin B1)
- LMNB2 (lamin B2)
- GOLGA2 (golgin A2)
- NEK9 (NIMA related kinase 9)
- NDEL1 (nudE neurodevelopment protein 1 like 1)
- BRCA2 (BRCA2 DNA repair associated)
- BIRC5 (baculoviral IAP repeat containing 5)
- PRKD1 (protein kinase D1)
- PRKD3 (protein kinase D3)
- PELP1 (proline, glutamate and leucine rich protein 1)
- CDK1 (cyclin dependent kinase 1)
- ABL1 (ABL proto-oncogene 1, non-receptor tyrosine kinase)
- XRCC3 (X-ray repair cross complementing 3)
- MAPK1 (mitogen-activated protein kinase 1)
- H1-5 (H1.5 linker histone, cluster member)
- GSK3B (glycogen synthase kinase 3 beta)
- CHEK1 (checkpoint kinase 1)
- STK3 (serine/threonine kinase 3)
- NR3C1 (nuclear receptor subfamily 3 group C member 1)
- NCAPH (non-SMC condensin I complex subunit H)
- PSRC1 (proline and serine rich coiled-coil 1)
- PRDX1 (peroxiredoxin 1)
- MAPK3 (mitogen-activated protein kinase 3)
- OCLN (occludin)
